Organism: Homo sapiens
Source: Harmonizome dataset HMDB Metabolites of Enzymes
Set type: metabolite
Association: protein-metabolite associations by manual literature curation
Measurement: association by literature curation

Genes (34):
- LIPE (lipase E, hormone sensitive type)
- APOA4 (apolipoprotein A4)
- APOE (apolipoprotein E)
- PLB1 (phospholipase B1)
- MTTP (microsomal triglyceride transfer protein)
- LIPA (lipase A, lysosomal acid type)
- LIPG (lipase G, endothelial type)
- PNLIPRP2 (pancreatic lipase related protein 2 (gene/pseudogene))
- CES1 (carboxylesterase 1)
- PNPLA4 (patatin like domain 4, phospholipase and triacylglycerol lipase)
- APOA5 (apolipoprotein A5)
- MOGAT1 (monoacylglycerol O-acyltransferase 1)
- LPL (lipoprotein lipase)
- CD36 (CD36 molecule (CD36 blood group))
- MOGAT2 (monoacylglycerol O-acyltransferase 2)
- APOB (apolipoprotein B)
- PNLIP (pancreatic lipase)
- APOA1 (apolipoprotein A1)
- LIPC (lipase C, hepatic type)
- APOC3 (apolipoprotein C3)
- CPT1B (carnitine palmitoyltransferase 1B)
- CETP (cholesteryl ester transfer protein)
- DGAT2 (diacylglycerol O-acyltransferase 2)
- MOGAT3 (monoacylglycerol O-acyltransferase 3)
- PNPLA3 (patatin like domain 3, 1-acylglycerol-3-phosphate O-acyltransferase)
- P4HB (prolyl 4-hydroxylase subunit beta)
- CPT1A (carnitine palmitoyltransferase 1A)
- DGAT1 (diacylglycerol O-acyltransferase 1)
- MGLL (monoglyceride lipase)
- PNLIPRP1 (pancreatic lipase related protein 1)
- SLC27A1 (solute carrier family 27 member 1)
- CEL (carboxyl ester lipase)
- LIPF (lipase F, gastric type)
- CPT2 (carnitine palmitoyltransferase 2)

Gene list: TG(18:0/18:4(6Z,9Z,12Z,15Z)/20:3n6)
Link: http://www.hmdb.ca/metabolites/HMDB45331
